Organism: Mus musculus
Source: Enrichr library MGI Mammalian Phenotype 2017
Set type: genes associated with a phenotype

Genes (45):
- Adora2b (adenosine A2b receptor)
- Agtr2 (angiotensin II receptor, type 2)
- Aifm1 (apoptosis-inducing factor, mitochondrion-associated 1)
- Ak1 (adenylate kinase 1)
- Apod (apolipoprotein D)
- Camk2d (calcium/calmodulin-dependent protein kinase II, delta)
- CCL13
- Ccr1 (C-C motif chemokine receptor 1)
- Ccr2 (C-C motif chemokine receptor 2)
- Ccr5 (C-C motif chemokine receptor 5)
- Cd44 (CD44 antigen)
- Cd82 (CD82 antigen)
- Esr2 (estrogen receptor 2 (beta))
- F13a1 (coagulation factor XIII, A1 subunit)
- F2r (coagulation factor II thrombin receptor)
- Fgf2 (fibroblast growth factor 2)
- G6pdx (glucose-6-phosphate dehydrogenase X-linked)
- Hmox1 (heme oxygenase 1)
- Kit (Kit proto-oncogene receptor tyrosine kinase)
- Lep (leptin)
- Lepr (leptin receptor)
- Lims2 (LIM and senescent cell antigen like domains 2)
- Map3k5 (mitogen-activated protein kinase kinase kinase 5)
- Mapk14 (mitogen-activated protein kinase 14)
- Mapkapk2 (MAP kinase-activated protein kinase 2)
- Mir126a (microRNA 126a)
- Mmp2 (matrix metallopeptidase 2)
- Mmp7 (matrix metallopeptidase 7)
- Mmp9 (matrix metallopeptidase 9)
- Mydgf (myeloid derived growth factor)
- Ncf1 (neutrophil cytosolic factor 1)
- Nt5e (5' nucleotidase, ecto)
- Pla2g5 (phospholipase A2, group V)
- Postn (periostin, osteoblast specific factor)
- Prkn (parkin RBR E3 ubiquitin protein ligase)
- Rcan1 (regulator of calcineurin 1)
- Rfx4 (regulatory factor X, 4 (influences HLA class II expression))
- Ryr2 (ryanodine receptor 2, cardiac)
- Cd36 (CD36 molecule)
- Spp1 (secreted phosphoprotein 1)
- Tgm2 (transglutaminase 2, C polypeptide)
- Timp1 (tissue inhibitor of metalloproteinase 1)
- Timp4 (tissue inhibitor of metalloproteinase 4)
- Tirap (toll-interleukin 1 receptor (TIR) domain-containing adaptor protein)
- Tlr2 (toll-like receptor 2)

Gene set: MP:0000343 altered response to myocardial infarction
